Organism: Sus scrofa
Source: Gene Ontology annotations
Aspect: biological process
Evidence codes: IBA biological aspect of ancestor; IEA electronic annotation

Genes annotated directly (2):
- EARS2: involved in, IEA; IBA
- EPRS1 (glutamyl-prolyl-tRNA synthetase 1): involved in, IEA

GO term: glutamyl-tRNA aminoacylation
The process of coupling glutamate to glutamyl-tRNA, catalyzed by glutamyl-tRNA synthetase. The glutamyl-tRNA synthetase is a class-I synthetase. The activated amino acid is transferred to the 2'-OH group of a glutamic acid-accetping tRNA. The 2'-O-aminoacyl-tRNA will ultimately migrate to the 3' position via transesterification.
Identifier: GO:0006424
Parent terms: is a tRNA aminoacylation for protein translation
